Ohdo syndrome
Mus musculus, Alliance of Genome Resources disease annotations

A syndrome that is characterized by blepharophimosis, ptosis, dental hypoplasia, hearing impairment and intellectual disability.

Identifier: DOID:0060289
Synonyms: Blepharophimosis Syndrome Ohdo Type; mental retardation, congenital heart disease, blepharophimosis, blepharoptosis and hypoplastic teeth; Ohdo Blepharophimosis syndrome; Ohdo-Madokoro-Sonoda syndrome; tetra-amelia, ectodermal dysplasia, and lacrimal duct abnormality
Parent terms: is a ptosis; is a blepharophimosis; is a intellectual disability; is a congenital heart disease; is a ectodermal dysplasia; is a syndrome; is a Ectromelia
Child terms with annotated genes: Ohdo syndrome, SBBYS variant (1)
Evidence codes: IEA electronic annotation

Associated genes (1):
- Med12 (mediator complex subunit 12): implicated via orthology, IEA based on MED12 (Hsa)

Further genes annotated to more specific terms (1):
- Kat6b (K(lysine) acetyltransferase 6B)
